Organism: Saccharomyces cerevisiae S288C
Source: Saccharomyces Genome Database phenotype annotations

Genes whose perturbation gives this phenotype (1):
- TLD1 (triglyceride-associated lipolysis regulator TLD1): overexpression, classical genetics, increased levels of mannose in the cell wall PMID:34482605

Phenotype: chemical compound accumulation: increased (mannose)
Parent terms: is a chemical compound accumulation: increased
